# Japanese encephalitis virus PreM protein

Organism: Homo sapiens
Source: Enrichr library Virus-Host PPI P-HIPSTer 2020
Set type: human proteins that interact, or are predicted to interact, with a virus or viral protein
Resource: http://phipster.org/

Genes (18):
- APP (amyloid beta precursor protein)
- BAG3 (BAG cochaperone 3)
- CTNNB1 (catenin beta 1)
- DNM1 (dynamin 1)
- GRB2 (growth factor receptor bound protein 2)
- ING2 (inhibitor of growth family member 2)
- NPM1 (nucleophosmin 1)
- SFN (stratifin)
- SRC (SRC proto-oncogene, non-receptor tyrosine kinase)
- STAT1 (signal transducer and activator of transcription 1)
- STAT3 (signal transducer and activator of transcription 3)
- STK3 (serine/threonine kinase 3)
- YWHAB (tyrosine 3-monooxygenase/tryptophan 5-monooxygenase activation protein beta)
- YWHAE (tyrosine 3-monooxygenase/tryptophan 5-monooxygenase activation protein epsilon)
- YWHAG (tyrosine 3-monooxygenase/tryptophan 5-monooxygenase activation protein gamma)
- YWHAH (tyrosine 3-monooxygenase/tryptophan 5-monooxygenase activation protein eta)
- YWHAQ (tyrosine 3-monooxygenase/tryptophan 5-monooxygenase activation protein theta)
- YWHAZ (tyrosine 3-monooxygenase/tryptophan 5-monooxygenase activation protein zeta)
